Set: regulation of fertilization (GO:0080154)
Species: Caenorhabditis elegans
Database: WormEnrichr library GO Biological Process 2018
Set type: genes annotated to a Gene Ontology biological process

Genes (13):
- oma-2 (CCCH-type zinc finger protein oma-2)
- rig-6 (Contactin rig-6)
- csp-2 (Putative inactive caspase subunit p14)
- cnnm-2 (Metal transporter cnnm-2)
- ced-9 (Apoptosis regulator ced-9)
- atx-2 (Ataxin-2 homolog;Sm domain-containing protein)
- szy-20 (SUZ domain-containing protein;Suppressor of zyg-1 protein 20)
- cnnm-5 (Metal transporter cnnm-5)
- laf-1 (ATP-dependent RNA helicase laf-1)
- cnnm-1 (Metal transporter cnnm-1)
- vbh-1 (RNA helicase)
- oma-1 (CCCH-type zinc finger protein oma-1)
- cnnm-4 (Metal transporter cnnm-4)
